nucleolar ribonuclease P complex
Schizosaccharomyces pombe, Gene Ontology annotations

A ribonuclease P complex located in the nucleolus of a eukaryotic cell, where it catalyzes the 5' endonucleolytic cleavage of precursor tRNAs to yield mature tRNAs. Eukaryotic nucleolar ribonuclease P complexes generally contain a single RNA molecule that is necessary but not sufficient for catalysis, and several protein molecules.

Identifier: GO:0005655
Synonyms: nucleolar RNase P complex
Parent terms: is a multimeric ribonuclease P complex; is a nuclear protein-containing complex; part of nucleolus
Aspect: cellular component
Evidence codes: IBA biological aspect of ancestor; IEA electronic annotation; ISO sequence orthology; ISS sequence or structural similarity

Genes annotated directly (7):
- rpp40 (Rnase P subunit): part of, ISS
- pop6 (protein Pop6): part of, ISO
- pop5 (Rnase P/MRP subunit Pop5): part of, ISO
- pop4 (Rnase P/MRP subunit): part of, ISO
- pop8 (RNase P and RNase MRP subunit Pop8): part of, IEA; IBA
- pop7 (Rnase P/MRP subunit Pop7): part of, IEA; ISO
- pop100 (Rnase P/MRP subunit): part of, IEA; IBA

Genes annotated directly: part of, IBA (4):
rpr2, rpp21, rpp1, pop23
